EAPP (E2F associated phosphoprotein)
Homo sapiens, TFLink, small-scale evidence

Targets (4):
- ABCB1 (ATP binding cassette subfamily B member 1): inferred by curator [TRRUST]; PMID 23542036, 29087512
- CDKN1A (cyclin dependent kinase inhibitor 1A): inferred by curator [TRRUST]; PMID 21258403, 29087512
- CDKN2A (cyclin dependent kinase inhibitor 2A): inferred by curator [TRRUST]; PMID 15716352, 29087512
- MAOB (monoamine oxidase B): inferred by curator [TRRUST]; PMID 20980443, 29087512
